Gene list: MP_ABNORMAL_NEUTROPHIL_PHYSIOLOGY
Species: Mus musculus
Database: MSigDB 2026.2.Mm, Mammalian Phenotype Ontology
Description: abnormal function of the immature or mature forms of a granular leukocyte that in its mature form has a nucleus with three to five lobes connected by slender threads of chromatin, and cytoplasm containing fine inconspicuous granules and stainable by neutral dyes
Exact source: MP:0002463

Members (159):
Tmem268, Stat6, Edil3, Icam1, Itgam, Rasgrp2, Fastk, B4galt1, Cav1, Stk24, Chi3l1, Rasgrp4, Nod2, Cxcl5, Sftpd, Alox5, Nfe2l2, C3ar1, Csf3r, Entpd1, Ltb4r1, Clec4n, Il6, Fcgr3, Gsn,
Capg, Il36g, Selp, Mpp1, Nckap1l, Bcl2a1a, Selplg, Pde4d, Pik3r5, Slamf6, Itgb2, Gnai2, Pik3r6, St6gal1, Cttn, Ncf1, Ffar2, Fgg, Cebpe, Clcn3, Plac8, Hspb1, Gbp5, Dock2, Rnase2a,
G6pc3, Asxl1, Jdp2, Il1r1, Il13, Traf3ip2, Cd47, Kmt2e, Fpr2, Cd177, Selenok, Trpm2, Pram1, Relb, C5ar1, Pla2g10, Nlrp12, S100a9, Cd69, Cmklr1, Cybb, Padi4, Tlr4, Mmp9, Prkcd,
Fam3d, Tax1bp1, Ccr1, Sstr4, Pld2, Myo1f, Nlrx1, Flot1, Mdk, Mpo, Cd82, Kit, Mcoln2, Cxcr2, Sele, Csf3, Pilra, Cyba, Adora3, Tpsb2, 1700016L21Rik, Plau, Mir223, Hvcn1, Alox5ap,
Tnf, Clec7a, Sell, Syk, Arhgap25, Nos1, Ncf4, Cd44, Clec12a, Ctsc, Il17ra, Elane, Inpp5d, Pglyrp1, Serpinb1a, P2rx4, St3gal6, Cdh5, Stx11, Npr1, Ticam1, Lsp1, Slc37a4, Hck, Lgals3,
Wdr1, Mmp28, Nos3, Pde4b, Fpr1, Prex1, Lcp1, Pik3cg, Cd14, Bcr, Lbp, Ly96, Ptn, Arhgef1, Rock1, Rab27a, Itgal, Il18, Rac2, Ccl2, Gja1, Prtn3, Myd88, Plaur, Srr,
Smad3, Arhgap15, Btk, Siglece, Git2, Fut7, Mmp25, Morrbid, Rap1a
